ZBTB42 (zinc finger and BTB domain containing 42)
Homo sapiens, ChEA3 tissue library, retina

Content: genes co-expressed with the factor in samples of this tissue

Co-expressed genes (300):
GGN, NACC1, RAVER1, SH3GL1, SYDE1, BCKDK, ZNF628, PPARD, LMF2, RNPEPL1, RAB34, SORBS3, FAH, INPPL1, C11orf68, TOR4A, PML, SCAF1, MBOAT7, TMEM256-PLSCR3, GNB2, RHBDF1, CSF1, GNAI2, ARHGDIA,
CDC42EP1, AKT1S1, RARG, MARVELD1, ANXA11, LRP10, TNFRSF1A, EMP3, TTYH3, SLC10A3, CHST14, SKI, ARPC4, MBD3, FURIN, CAPN1, TNS3, TUBGCP2, HPS1, FOXD1, CCDC61, ZNF579, ZYX, TSPO, FAM89B,
NAGS, RRBP1, ABL1, DOK1, RELA, SLC35B2, CPTP, B3GNT9, TMEM171, SURF4, SEPTIN9, RAB5C, MVP, UNC45A, AP2S1, ZNF837, TLN1, GNA11, CNN2, UNC93B1, ABC13-48559800H2.1, CMTM7, CANT1, INF2, CD151,
FBXL9P, SHKBP1, KIF1C, FHL3, MGAT4B, TAX1BP3, MAPKAPK2, PSMB10, NHSL3, ZDHHC16, TRIP6, ELOVL1, SETD1A, ARHGAP23, MPG, DAG1, RFX1, FLOT1, SLC38A12, TMEM250, CTB-50L17.10, BCL9L, TAGLN2, CHPF2, MTX1LP,
CCDC102A, CHST3, GIPC1, ATG2A, MED15, KCNJ5-AS1, C1QTNF12, EHD2, CBLN3, TSPAN4, RAB43, DGKQ, MAP3K11, BCAR1, STX4, RNF26, ERCC2, TMEM121, ZNF668, TRAF7, ETHE1, ILK, LZTS2, WWC3, SF3A2,
HDAC10, NACC2, GJD3, SZRD1, PCNX3, NCLN, XKR8, TP53I3, RP11-565P22.6, CENPB, FZD2, MAMSTR, TM9SF1, VEPH1, DDA1, SIX5, POLR2E, RITA1, TGFB1, TRIM8, SHISA4, DAP, ICAM3, PTPA, RP11-989E6.13,
MCU, BAG3, NTN4, JOSD2, SPATC1L, LMNA, PSMB8, MOSPD3, RNPEP, SUSD5, TRIOBP, RAB32, RP11-295K3.1, ABCC1, HOMER3, TKT, QSOX1, AKT1, ZNF524, ACTN4, ADAT3, MSN, ITGA7, HLA-C, LRRC8E,
SLC75A1, TRAM2, BRI3, ANKRD52, VCL, AGPAT2, RPLP1, EHD1, EMD, CYB5R3, B9D2, SNAPC2, PPP6R1, ANXA2, S100A16, COPG1, RAB1B, UBTD1, DNASE1L1, IKBKE, PARP3, HSPB1, PTPN1, MVB12A, LIMK1,
CHTF8, RAB11FIP5, PPP1R9B, PARP4, ITGB5, GIT1, SLX1B, SLC39A13, ORAI3, NEK6, SLC16A13, PCDHGA11, RPS6KA4, PIGQ, VIM, GALNT10, ZNF575, ZNF503, CYFIP1, PNPLA2, CTXN1, WDR1, SLC29A1, MAP7D1, MMP14,
TALDO1, AP5B1, GALNT2, ARHGAP18, RGS3, GFUS, CSK, ZDHHC8, FPGS, SF3B4, CRAT, PTTG1IP, SEC61A1, VAMP5, TEN1, TST, SH3BP4, MXRA8, PTBP1, CTSD, TMEM102, PPP1CA, NME4, SLC35C1, SLC25A1,
ECHS1, MCIDAS, ADAM9, PRR12, ALG1L6P, PDGFC, BAHD1, KIAA2013, CMC4, MAP1S, GLIS1, FAM174C, LTBR, PDLIM7, EFEMP2, IKBKG, TRADD, LGALS1, SIRT6, TP53, PARVA, RRAS, STRN4, DHX58, CTDSP1,
COMT, LOXL1, TGFB1I1, AXL, MYO18A, DCTD, ABHD17A, ZDHHC7, PPP1R14B, CREB3L2, POLDIP2, VPS9D1, PRKCSH, RNF224, ANXA5, IFNWP19, GSTT2B, FBXL19, EPHB4, AC112497.1, PYROXD2, TADA3, LTBP3, ANO10, RIN1
